Organism: Macaca mulatta
Source: Gene Ontology annotations
Aspect: biological process
Evidence codes: IEA electronic annotation

Genes annotated directly (1):
- KLF4 (KLF transcription factor 4): involved in, IEA

GO term: negative regulation of leukocyte adhesion to arterial endothelial cell
Any process that stops, prevents or reduces the frequency, rate or extent of leukocyte adhesion to arterial endothelial cell.
Identifier: GO:1904998
Synonyms: down regulation of leukocyte adhesion to arterial endothelial cell; down-regulation of leukocyte adhesion to arterial endothelial cell; downregulation of leukocyte adhesion to arterial endothelial cell
Parent terms: is a negative regulation of leukocyte adhesion to vascular endothelial cell; is a regulation of leukocyte adhesion to arterial endothelial cell
Regulates: negatively regulates leukocyte adhesion to arterial endothelial cell
